# patent ductus arteriosus 3

Organism: Homo sapiens
Source: GenCC gene-disease validity submissions

Genes (1):
- PRDM6 (PR/SET domain 6): limited (autosomal dominant, Labcorp Genetics (formerly Invitae)) PMID:27181681; limited (autosomal dominant, G2P) PMID:27181681; strong (autosomal dominant, PanelApp Australia) PMID:27181681 PMID:27716515

Identifier: MONDO:0024266
